aortic valve disease 3
Xenopus laevis, Alliance of Genome Resources disease annotations

A bicuspid aortic valve disease that is characterized by aortic stenosis and/or bicuspid aortic valve, associated in some patients with aneurysm of the aortic root and/or ascending aorta and that has material basis in heterozygous mutation in the ROBO4 gene on chromosome 11q24.

Identifier: DOID:0080977
Synonyms: AOVD3; ROBO4-related condition
Parent terms: is a autosomal dominant disease; is a bicuspid aortic valve disease; is a congenital heart disease
Evidence codes: IEA electronic annotation

Associated genes (2):
- robo4.L (roundabout guidance receptor 4 L homeolog): implicated via orthology, IEA based on ROBO4 (Hsa)
- robo4.S (roundabout guidance receptor 4 S homeolog): implicated via orthology, IEA based on ROBO4 (Hsa)
